Organism: Gallus gallus
Source: Gene Ontology annotations
Aspect: biological process
Evidence codes: IEA electronic annotation

Genes annotated directly (1):
- CSF1R (colony stimulating factor 1 receptor): involved in, IEA

GO term: macrophage colony-stimulating factor signaling pathway
The series of molecular signals initiated by the binding of the cytokine macrophage colony-stimulating factor (M-CSF) to its receptor on the surface of a target cell, and ending with the regulation of a downstream cellular process, e.g. transcription.
Identifier: GO:0038145
Synonyms: M-CSF signaling pathway; macrophage colony-stimulating factor signalling pathway
Parent terms: is a cytokine-mediated signaling pathway; part of cellular response to macrophage colony-stimulating factor stimulus
